serine/threonine protein kinase complex
Homo sapiens, Harmonizome dataset GO Cellular Component Annotations

A protein complex which is capable of protein serine/threonine kinase activity. (Gene Ontology, GO_1902554)

Link: http://amigo.geneontology.org/amigo/term/GO:1902554
Set type: cellular component
Association: gene-cellular component associations from curated gene annotations
Measurement: association by literature curation

Genes (65):
ACVR1 ACVR1B ACVR1C AKAP4 ATG13 BRD4 CAB39 CCNH CCNT1 CDK7 CDK9 CHUK DAB2 ENG ERC1 ERCC2 ERCC3 ERCC5 ERN1 GTF2H1 GTF2H3 GTF2H4 HOXC10 HSPD1 IKBKB
IKBKG KDM5A MAP3K13 MAP3K7 MMS19 MNAT1 NUAK1 NUAK2 PHKA2 PHKB PHKG1 PHKG2 PRDX3 PRKAA1 PRKAA2 PRKAB1 PRKAB2 PRKACA PRKACB PRKAG1 PRKAG2 PRKAG3 PRKAR1A PRKAR1B PRKAR2A
PRKAR2B PUF60 PYCARD PYDC1 RAPGEF3 RAPGEF4 RB1CC1 SNW1 TAF7 TGFBR1 TGFBR2 TRIM40 ULK1 ULK2 ULK3
